LINC02289
Homo sapiens, Enrichr library lncHUB lncRNA Co-Expression

Set type: genes whose expression correlates most with the named gene across public RNA-seq samples
Resource: https://amp.pharm.mssm.edu/lnchub/

Genes (100):
GYPC, CCDC140, GPR146, TMEM225, EXTL1, LRMDA, GAPDHS, TMEM120A, ASB11, AGPAT1, MIMS2, TNS2, ABCA6, CYLC2, CTSF, FBXO7, GOLGA6B, GOLGA6D, GPANK1, ABCB5, CA14, NFILZ, TMEM200C, SNX8, ACCSL,
SLC27A1, GLMP, PPT2, FZD9, CLCN7, LRRN4CL, MITF, FAM167B, EDNRB, SDCBP, HPS5, OR9Q1, TSPAN10, PARVB, HSD17B14, RAB38, TFAP2A, PNMA6A, FAM53B, RAB17, CYP27A1, ST3GAL4, WDR81, VAT1, MAP3K11,
SYDE1, RGS20, SLC24A5, C10orf90, TBC1D16, CABLES1, SOX1, OR4K2, RHOJ, TSPAN4, TAAR5, HSPB2-C11orf52, OCA2, GLB1L, GOLGA6C, NR1I3, EMCN, TMCO6, RASGRP3, SARDH, PROP1, GPR143, TYRO3, MIP, SERPINF1,
GYG2, NFKBIL1, RENBP, ANKRD53, CAPN3, RBP7, MLANA, OR5W2, HSPB2, ST3GAL6, PIGP, ALX1, PMM1, PKNOX2, SLC66A2, SLC35G3, SLC35G4, DIPK1B, PIR, HMCN1, PPT2-EGFL8, ABCA8, SOX10, DET1, PAX3
